microRNA set: Influenza Infection
Species: Homo sapiens
Database: miEAA, miRPathDB Reactome mature

microRNAs (42):
hsa-let-7a-5p, hsa-miR-100-5p, hsa-miR-1180-3p, hsa-miR-1250-5p, hsa-miR-125b-5p, hsa-miR-1260b, hsa-miR-1296-5p, hsa-miR-139-5p, hsa-miR-149-5p, hsa-miR-15b-5p, hsa-miR-16-5p, hsa-miR-17-3p, hsa-miR-181b-5p, hsa-miR-186-5p, hsa-miR-18a-3p, hsa-miR-193b-3p, hsa-miR-22-3p, hsa-miR-222-3p, hsa-miR-31-5p, hsa-miR-323b-5p, hsa-miR-324-3p, hsa-miR-324-5p, hsa-miR-328-3p, hsa-miR-331-3p, hsa-miR-376a-2-5p,
hsa-miR-421, hsa-miR-423-3p, hsa-miR-4433a-5p, hsa-miR-4477a, hsa-miR-484, hsa-miR-503-5p, hsa-miR-505-5p, hsa-miR-574-3p, hsa-miR-615-3p, hsa-miR-6508-5p, hsa-miR-652-3p, hsa-miR-6717-5p, hsa-miR-744-5p, hsa-miR-766-3p, hsa-miR-8067, hsa-miR-92a-3p, hsa-miR-99a-5p
